GO term: response to carbohydrate
Species: Mus musculus
Database: Gene Ontology annotations
Description: Any process that results in a change in state or activity of a cell or an organism (in terms of movement, secretion, enzyme production, gene expression, etc.) as a result of a carbohydrate stimulus.
Identifier: GO:0009743
Synonyms: response to carbohydrate stimulus
Parent terms: is a response to oxygen-containing compound
Child terms with annotated genes: response to monosaccharide (181); response to disaccharide (5); cellular response to carbohydrate stimulus (114); response to sorbitol (4); response to raffinose (3)
Aspect: biological process
Evidence codes: IDA direct assay; IEA electronic annotation; IMP mutant phenotype; ISO sequence orthology

Genes annotated directly (5):
- Apob (apolipoprotein B): involved in, ISO
- Asb3 (ankyrin repeat and SOCS box-containing 3): acts upstream of or within, IMP (has input dextran sulfate) PMID:39162488
- Il1b (interleukin 1 beta): acts upstream of or within, IDA PMID:16301672
- P2rx2 (purinergic receptor P2X, ligand-gated ion channel, 2): acts upstream of or within, IMP PMID:16322458
- P2rx3 (purinergic receptor P2X, ligand-gated ion channel, 3): acts upstream of or within, IMP PMID:16322458

Genes annotated directly: involved in, IEA (6):
Adnp Cst3 G6pc1 Got1 Map1b Rap1a

Further genes annotated to more specific terms (196):
Gjd3, Gck, Egr1, Endog, Rps6ka2, Mir192, Gpx1, Slc30a8, Glul, Serpinf1, Col6a2, Casr, Prlh, Rasal2, Syt4, Ins1, Ucn3, Cdt1, Cat, Nppa, Fam3c, Mir369, Aqp4, Neurod1, Akt1,
Camp, Selenos, Gata4, Ogt, Sin3a, Ppp3ca, Ern1, Rptor, Ang2, Aacs, Cpe, Mir320, Mir379, Thbs1, Trh, Oxt, Adipoq, Mlxipl, Vamp2, Igf1r, Cyp7a1, Mapk13, Mir410, Lcn2, Rbm4,
Gstp1, Kat7, Jagn1, Acvr2b, Jmjd8, Ager, Mir27a, Pck2, Slc2a5, Hmga1, Mafa, Gip, Cga, Smad4, Prkaca, Srf, Ppard, Apoc3, Acvr1c, Rmi1, Gas6, Oprk1, Hmgcs2, Ncf2, Selenot,
Eif2b4, Prkca, Sarm1, Foxo3, Itga2, Fshr, Prkcb, Rab11fip2, Mir532, Pck1, Ccdc186, Gys2, Eif2b1, Smad3, Hnf4a, Star, Prkaa2, Gpam, Slc12a7, Naglu, Pfkfb1, Lin28a, Angpt2, Fbp1, Sidt2,
Srebf1, Mir337, Grk2, Hid1, Xbp1, Ildr2, Fam3a, Igf1, Eif2b5, Kcnj11, Nnat, Ep300, Sox4, Gper1, Fkbp1b, Zfp36l1, Smad2, Casp3, Gpr82, Ncf1, Mir130a, Irs2, Raf1, Slc39a14, Arv1,
Icam1, Mir200a, Sod2, Guca2b, Nr0b2, Gclc, Fshb, Ucp2, Usf1, Rack1, Gckr, Hnf1b, Tgfb1, Slc12a6, Slc26a6, Zbed3, Foxa2, Col1a1, Eif2b3, Rab11fip5, Casp6, Trem2, Ccl2, Zbtb20, Nfkb1,
Gclm, Tra2b, Ptprn2, Txnip, Adcy8, Rab34, Ca1, Lep, Tcam1, Ghrhr, Ptprn, Pik3ca, Sesn2, Elavl1, Prkaa1, Vcam1, Eif2b2, Gria1, Unc13b, Keap1, Sgcb, Slc29a1, Apoa2, Kcnb1, Rab11b,
Plcb1, Adipor2, Cartpt, Kat5, Ppara, Pfkl, Glp1r, Khk, Gpld1, Hnf1a, Gipr, Tcf7l2, Usf2, Pax2, Nptx1, Cyba, Calcrl, Pfkfb2, Ctsl, Syt13, Pdx1
